Organism: Homo sapiens
Source: Enrichr library DisGeNET
Set type: genes associated with a disease
Resource: https://www.disgenet.org

Genes (47):
- CNTNAP2 (contactin associated protein 2)
- CDKL5 (cyclin dependent kinase like 5)
- SYN1 (synapsin I)
- SPTAN1 (spectrin alpha, non-erythrocytic 1)
- AKAP6 (A-kinase anchoring protein 6)
- MMP9 (matrix metallopeptidase 9)
- GRIN2B (glutamate ionotropic receptor NMDA type subunit 2B)
- MTOR (mechanistic target of rapamycin kinase)
- ELP4 (elongator acetyltransferase complex subunit 4)
- NPRL3 (NPR3 like, GATOR1 complex subunit)
- MECP2 (methyl-CpG binding protein 2)
- CREB1 (cAMP responsive element binding protein 1)
- NR3C1 (nuclear receptor subfamily 3 group C member 1)
- SCN3A (sodium voltage-gated channel alpha subunit 3)
- DAG1 (dystroglycan 1)
- TBC1D24 (TBC1 domain family member 24)
- SCN2A (sodium voltage-gated channel alpha subunit 2)
- SYN3 (synapsin III)
- AQP4 (aquaporin 4)
- KCNA3 (potassium voltage-gated channel subfamily A member 3)
- NR4A3 (nuclear receptor subfamily 4 group A member 3)
- TSC1 (TSC complex subunit 1)
- CLCN2 (chloride voltage-gated channel 2)
- TSC2 (TSC complex subunit 2)
- LGI1 (leucine rich glioma inactivated 1)
- DEPDC5 (DEP domain containing 5, GATOR1 subcomplex subunit)
- RBFOX1 (RNA binding fox-1 homolog 1)
- KCNT1 (potassium sodium-activated channel subfamily T member 1)
- NPRL2 (NPR2 like, GATOR1 complex subunit)
- SCN1A (sodium voltage-gated channel alpha subunit 1)
- CPA6 (carboxypeptidase A6)
- BDNF (brain derived neurotrophic factor)
- ABCC2 (ATP binding cassette subfamily C member 2)
- CHRNA4 (cholinergic receptor nicotinic alpha 4 subunit)
- PLEK (pleckstrin)
- FOXG1 (forkhead box G1)
- LGI2 (leucine rich repeat LGI family member 2)
- GRIN2A (glutamate ionotropic receptor NMDA type subunit 2A)
- NR3C2 (nuclear receptor subfamily 3 group C member 2)
- KANSL1 (KAT8 regulatory NSL complex subunit 1)
- AKT1 (AKT serine/threonine kinase 1)
- CNR1 (cannabinoid receptor 1)
- TIMP4 (TIMP metallopeptidase inhibitor 4)
- CLCN6 (Cl-/H+ antiporter 6)
- BFIS1 (benign familial infantile convulsions)
- SLC2A1 (solute carrier family 2 member 1)
- ETL2 (epilepsy, familial temporal lobe)

Gene set: Epilepsies, Partial
